GO term: RNA cap binding
Species: Schizosaccharomyces pombe
Database: Gene Ontology annotations
Description: Binding to a 7-methylguanosine (m7G) group or derivative located at the 5' end of an RNA molecule.
Identifier: GO:0000339
Parent terms: is a RNA binding
Child terms with annotated genes: RNA 7-methylguanosine cap binding (6); mRNA cap binding (2)
Aspect: molecular function
Evidence codes: IBA biological aspect of ancestor; IEA electronic annotation

Genes annotated directly (2):
- cbc1 (nuclear cap-binding complex large subunit): enables, IEA; IBA
- cbc2 (nuclear cap-binding complex large subunit): enables, IEA

Further genes annotated to more specific terms (6):
- nhm1 (m7G(5')pppN diphosphatase)
- cbc3 (RNA cap binding protein cbc3)
- tif452 (translation initiation factor eIF4E, 4F complex E subunit)
- tif45 (translation initiation factor eIF4E tif45)
- dcp2 (mRNA-decapping complex catalytic subunit Dcp2)
- moe1 (translation initiation factor eIF3d)
